Organism: Homo sapiens
Source: ChEA3 tissue library, urinary
Content: genes co-expressed with the factor in samples of this tissue

Co-expressed genes (300):
AP3B2, DACT3, KIAA0586, MCF2L2, ICA1L, ZNF624, RGS9, NMNAT1, GPR137C, ZNF430, CTD-2369P2.10, NUGGC, SLC30A4, C16orf54, RP11-347C12.3, RP11-177B4.1, PLA2G10, SERAC1, MRPL42, SANBR, HS3ST2, HSPB9, ODAD1, RP11-1021N1.1, CD6,
ARGFXP1, ZNF500, FBXO9, KIF6, EFCAB12, PHLDB3, OSBPL10, LYRM7, AARD, ZNF429, CATSPER2, DNM1P47, MARCKSL1P2, ATP7B, ZBTB37, ZNF623, RP11-62L10.1, SEC22A, SAMD13, ZNF774, GOLGA2P9, NOX5, HINFP, E2F3P2, RAB37,
SLC1A6, VN1R33P, RP11-1166P10.6, CSTPP1, ZNF506, ZCCHC4, ZNF485, RABEPKP1, FBXO46, ZMAT5, TRAF5, ATP5PD, PRMT7, NRSN1, TFAP4, ICE2, EIF1AD, CLCN3P1, TOR1AIP2, RP11-551L14.4, ASAH2B, SLC28A2, FAM227A, ZNF675, ZSWIM1,
TAF8, MTCYBP1, C20orf144, DISP2, DCDC2B, RP11-419L9.1, ZNF483, RP11-22N12.2, CST13P, YAF2, TNFAIP8, VTI1A, AC005086.3, RP1-172I22.1, ZNF470, RAC1P6, GK5, RP11-955H22.4, OR8J1, TBC1D12, HNRNPA1P54, MITD1, ZNF257, CBFA2T2, ZNF264,
ZNF736P3Y, STMN1P2, ZNF568, DDX19A, LRRN4CL, DRC8, AC007064.29, RP11-19H6.1, CTCFL, ZNF200, TRBV1, ZNF619, UBXN7, SCLT1, ZNF431, ZNF549, SLC4A5, KRT17P2, TCEANC, TRNT1, IGHV3-30-2, MICA, INMT, ZFPM2, RP11-169L17.3,
RILPL1, AP000567.27, PDE12, PRELID2, GALK2, ZNF726, ST8SIA1, GALR1, DELEC1, ITGA7, GTF2IP7, METTL8, RARRES2P10, LRCH3, C12orf60, NDRG3, KRTAP10-7, VENTX, ZNF630, WDR31, GS1-124K5.2, KRABD5, MAS1LP2, ZNF268, LINS1,
GRAMD4P1, ELF2, ZNF100, SFT2D2, AP4S1, ZNF273, PAAF1, CFLAR, PPP5D1P, THAP6, STMP1, SPATA31E3P, CCER1, ZNF681, OR5G5P, ALG9, MAPKAPK5, PCDHGA1, UEVLD, MYLK3, ELMOD3, CCDC60, ZNF708, LDLRAD1, ANKRD30B,
C5AR2, ANKAR, ORC4, WTIP, ACTR3BP1, ZNF253, CLN5, CCDC125, LELP1, TVP23C, ZNF557, KIAA2012, LGR6, FAM185A, KCNB1, ZNF814, ZNF26, ZNF37BP, CEP43, CTB-159G17.4, CYB5R5, HACE1, ADGRD2, KRTAP2-5P, HOOK3,
MPV17L, BLTP3A, AC004076.9, ZNF562, DNAH2, BCAS4, RILPL2, ZNF829, ZNF492, RP11-386I23.1, RP11-161P17.2, BMPR1A, SMIM1, OPRD1, CRLF3, CTD-2245F17.3, MTO1, SLC25A16, XPNPEP3, FAM151B, ZNF382, INTU, RP11-44F14.1, LCN15, DRAXIN,
RP11-1109M24.12, GLB1L3, ZNF587, SFT2D3, ZNF8, TCEANC2, DPH6, AC004813.1, AC006014.8, AVL9, IGKV2D-23, LL22NC03-22A12.9, RP11-226E21.4, ALG11, COX18, STK3, PHLPP1, ZNF714, KIAA1328, MLANA, NOPCHAP1, ZFP14, HERC4, OLA1P3, RARRES2P9,
KCNA7, SLC29A4P2, USP8, SLC13A4, MTRF1, ZNF660, RP1L1, C12orf76, FEM1A, ZBTB8B, PCBD2, C2orf81, ZNF788P, ZNF674, N4BP2L2, GOSR1, OR5AP2, ZNF891, CTD-2554C21.2, ANGEL2, MARK2P13, AGO3, SCAI, RP11-241F15.5, HELB,
KIR3DX1, SERPINA10, PCSK7, AP5S1, SLC60A2, ZNF611, ARGFX, NOBOX, CEP89, SNX29P2, ZNF765, METTL6, EFCAB5, SLC27A5, S100PBP, OR7D2, PCDHGA8, RAD51D, ZNF766, COL20A1, MYCBPAP, CCL16, VPS53, EML2, FSIP2

Transcription factor: ZNF85 (zinc finger protein 85)
